microRNA: hsa-miR-588
Species: Homo sapiens
Database: ENCORI (starBase), predicted sites supported by Argonaute CLIP-seq

Targets (1660):
AAK1, AASDHPPT, ABCA1, ABCA2, ABCD1, ABHD18, ABI2, ABL1, ABL2, ABLIM1, ABLIM3, ABTB1, AC004223.3, AC007192.1, AC009879.3, AC018809.3, AC046185.1, AC048338.1, AC048338.2, AC068831.6, AC068946.2, AC069544.1, AC106886.5, AC132217.2, ACACA,
ACAP2, ACIN1, ACOT7, ACTG1, ACTN4, ACTR1B, ACTR2, ACVR1B, ACVRL1, ADA2, ADAR, ADCY1, ADCY9, ADGRD1, ADGRV1, ADIPOR2, AEN, AFF1, AFF4, AGAP3, AGO2, AGPAT3, AGRN, AHNAK, AICDA,
AJUBA, AKAP1, AKAP12, AKAP13, AKR1B1, AKT1, AKT1S1, AL049839.2, AL096711.2, AL139300.1, AL365205.1, ALDH3A2, ALDH9A1, ALKBH5, AMMECR1L, AMOTL1, AMPD2, ANAPC16, ANAPC5, ANGPTL2, ANGPTL4, ANK3, ANKIB1, ANKRD11, ANKS6,
ANTXR1, ANXA2, ANXA5, ANXA6, AP000295.1, AP000944.5, AP001931.2, AP002748.5, AP002990.1, AP1M1, AP2A2, AP2B1, AP2M1, AP2S1, APBB2, APC, APH1A, APLN, APLP2, APOA2, APPBP2, APTX, AQP4, AR, ARCN1,
AREL1, ARF1, ARF3, ARF5, ARHGAP1, ARHGAP19, ARHGAP29, ARHGAP35, ARHGAP44, ARHGDIA, ARHGEF12, ARHGEF17, ARHGEF2, ARID1A, ARID3B, ARID5B, ARIH2, ARL1, ARL15, ARL2, ARL5B, ARMCX5-GPRASP2, ARNT, ARNT2, ART3,
ASB1, ASB6, ASF1B, ASH1L, ASL, ASXL1, ATAD2, ATF3, ATG13, ATG14, ATG16L1, ATG9A, ATOH8, ATOSB, ATP11A, ATP11B, ATP1A2, ATP1B2, ATP2B1, ATP5MC1, ATP6V0A2, ATP6V0D1, ATP6V0E1, ATP6V0E2, ATP8B2,
ATPAF1, ATRX, ATXN1, ATXN7L3B, AVL9, B3GLCT, B4GALT1, B4GALT5, BABAM2, BACE2, BACH1, BAG1, BAIAP2, BAIAP3, BBC3, BBS1, BCAR1, BCAS1, BCL2L13, BCL7A, BCL9L, BET1L, BHLHE41, BICD1, BLCAP,
BLMH, BLOC1S5, BLTP2, BMP2, BNIP3, BOP1, BORCS6, BPNT2, BRD4, BRD9, BRI3BP, BRPF3, BRWD1, BSG, BSN, BTBD1, BTG2, BTN3A2, BTRC, C11orf24, C12orf75, C18orf54, C19orf25, C1orf116, C1orf216,
C1orf35, C1QBP, C5orf22, C6orf89, CABIN1, CABLES1, CADPS2, CALM1, CALM3, CAMSAP1, CAMSAP2, CAMTA2, CAP1, CAPN15, CAPRIN1, CASTOR1, CBL, CBX2, CBX5, CBX6, CCDC117, CCDC127, CCDC174, CCDC28A, CCDC47,
CCDC50, CCDC85C, CCDC86, CCDC92, CCDC97, CCL2, CCM2, CCN5, CCNA2, CCND2, CCND3, CCNJ, CCP110, CCPG1, CCSER2, CD276, CD44, CD59, CD81, CD83, CDC14B, CDC25A, CDC42BPA, CDC42EP2, CDC42SE1,
CDC6, CDC73, CDCA8, CDH5, CDK2, CDK6, CDYL2, CELF1, CEMIP, CEMIP2, CENPX, CEP170B, CEP44, CERK, CERS1, CFAP97, CFL2, CGGBP1, CHAF1A, CHERP, CHKA, CHM, CHMP1B, CHPF, CHRAC1,
CHRM3, CHST13, CHST14, CHSY1, CHTF8, CILK1, CIT, CKAP2, CKM, CLASP1, CLCN5, CLEC16A, CLIP3, CLN8, CLSPN, CLSTN1, CLSTN2, CLTB, CLUH, CMBL, CMPK1, CNBP, CNEP1R1, CNOT1, CNOT6,
CNOT6L, CNOT9, CNPPD1, CNTN2, CNTNAP2, COA1, COASY, COIL, COL5A1, COMMD2, COMMD5, COPA, COPS3, COPS7A, CORO1C, COX11, COX4I1, CPD, CPLANE2, CPLX2, CPSF6, CPSF7, CRACR2B, CREB3L2, CREBBP,
CRELD1, CRIM1, CRIP2, CRK, CRKL, CRTC3, CRY2, CSDE1, CSF3, CSNK2A1, CSRNP2, CSTF1, CTCF, CTDNEP1, CTDSPL, CTDSPL2, CTIF, CTNND1, CTNS, CTPS1, CTSB, CTTN, CTTNBP2NL, CUEDC1, CUX1,
CXADR, CXCL2, CXCR4, CYB561, CYB5B, CYP20A1, CYP2R1, DAAM2, DAPK1, DBN1, DBNL, DCAF10, DCAF7, DCBLD2, DCP2, DCTN4, DCTN5, DCTPP1, DCUN1D4, DDI2, DDOST, DDX17, DDX18, DDX3X, DDX3Y,
DDX42, DDX5, DDX54, DENND11, DENND5A, DENND6A, DENR, DERL1, DERPC, DES, DESI1, DGCR2, DGCR8, DGKQ, DHCR24, DHTKD1, DHX30, DIABLO, DIP2B, DLG1, DLGAP4, DMKN, DMXL2, DNAAF9, DNAJB1,
DNAJB12, DNAJC13, DNAJC16, DNAL1, DNM1, DOC2A, DOCK7, DOCK9, DOP1B, DPH1, DPY19L1, DPYSL2, DPYSL5, DST, DSTYK, DTNA, DTX3L, DUSP18, DUSP3, DUSP7, DVL2, DYNLL2, DYRK1A, DYRK2, E2F2,
E2F5, EAF1, EARS2, EBPL, ECE1, ECHDC1, EDA, EDARADD, EDEM1, EDEM3, EDF1, EEF1G, EEF2K, EHD2, EI24, EIF1AD, EIF2AK2, EIF2B4, EIF3G, EIF4B, EIF4E2, EIF4EBP2, EIF5, EIF5A, EIF5AL1,
EIF6, ELAVL3, ELMO2, EMC10, EMC6, ENAH, ENC1, ENDOD1, ENG, ENO1, ENPP4, ENPP6, ENTR1, EPB41, EPDR1, EPG5, EPHA2, EPHB2, EPN1, EPRS1, EPS8L2, ERFE, ERI1, ERLIN1, ERMP1,
ESPL1, ESR1, ESRRA, ESYT1, ETNK1, ETV5, EWSR1, EXOC5, EXT1, EYA3, FAAP100, FADS2, FAF2, FAM107B, FAM114A1, FAM120AOS, FAM13A, FAM168B, FAM177A1, FAM20B, FAM219B, FAM222B, FAM53B, FAM53C, FARSA,
FASTKD4, FBLN1, FBN1, FBN2, FBXL16, FBXO17, FBXO32, FBXO33, FBXW4, FBXW7, FEM1A, FEN1, FERMT2, FGD6, FGF1, FGFRL1, FHDC1, FHL1, FKBP15, FLNA, FLNB, FLOT2, FLRT3, FMC1-LUC7L2, FN1,
FN3KRP, FOSB, FOSL2, FOXJ3, FOXK1, FOXO1, FOXO3, FOXP2, FOXP4, FOXRED2, FPGS, FRAT1, FRK, FRMD6, FTO, FUNDC2, FURIN, FUS, FUT9, FXYD5, FZD1, FZR1, G2E3, G3BP1, G6PC3,
G6PD, GABARAPL1, GALNT2, GAPVD1, GAS1, GCN1, GDE1, GDF1, GFOD1, GGA2, GGA3, GHDC, GID8, GINS1, GINS3, GIT1, GIT2, GJB1, GLCCI1, GLCE, GLE1, GLIPR1, GLYR1, GMCL1, GMEB2,
GNA12, GNAI2, GNAO1, GNAS, GNL3L, GNPDA1, GOLGA2, GOLGA3, GOLM1, GOLM2, GOLPH3, GON4L, GOSR1, GOSR2, GPAT4, GPATCH2L, GPATCH8, GPC1, GPC4, GPCPD1, GPD2, GPR153, GPR157, GPR176, GPRASP3,
GPS1, GRAMD1B, GRB10, GRHL2, GRINA, GRK2, GRN, GRSF1, GTF3C4, GTPBP2, GUCD1, GUF1, GUK1, GUSB, H1-0, H2AZ2, HACD2, HACE1, HAPSTR1, HDGF, HEATR3, HEATR5B, HECTD4, HELZ, HEXIM1,
HHEX, HIC2, HIF1AN, HIGD1A, HMGA1, HMGA2, HMGCR, HMGCS1, HMGN3, HNRNPK, HNRNPUL2, HOMER1, HOXA11, HOXC11, HPCAL4, HPRT1, HPSE, HRNR, HS6ST3, HSPA5, HSPG2, HUWE1, HYCC2, HYOU1, IBA57,
ID3, IFIT2, IFIT5, IFNAR1, IFNAR2, IGF1R, IGF2, IGF2BP1, IGFBP4, IGFBP5, IL1R1, ILRUN, IMPDH1, INF2, ING5, INO80E, INPP5D, INSIG1, INSIG2, INTS14, INTS6, IP6K2, IPO9, IQSEC1, IQSEC2,
IRF2BP2, IRF4, IRS1, IRS2, ITCH, ITGB1, ITGB5, ITPRID2, ITPRIPL2, JADE1, JADE2, JAK1, JDP2, JOSD1, JRK, KANSL3, KARS1, KAT5, KCNC4, KCNH6, KCNJ3, KCNMA1, KCTD10, KDELR1, KDM2A,
KDM5C, KIAA0408, KIAA1143, KIAA1549, KIAA1549L, KIDINS220, KIF18B, KIF1B, KIF23, KIF3A, KLC1, KLF12, KLF13, KLHL18, KLHL21, KLHL22, KLHL7, KMT2A, KMT2C, KPNA6, KPNB1, KREMEN1, KRIT1, KSR1, KXD1,
L2HGDH, LAD1, LAMB1, LAMC1, LAMP2, LAPTM5, LARP4B, LAS1L, LDAF1, LDB3, LDLR, LDLRAD3, LDOC1, LEMD2, LEPROTL1, LETM1, LGALS3BP, LHFPL2, LMO4, LONP2, LONRF1, LONRF2, LPCAT4, LPGAT1, LPL,
LPP, LRATD1, LRP6, LRP8, LRPAP1, LRRC14, LRRC20, LSM1, LSM14B, LTBP2, LTBP3, LUC7L2, LUZP1, LY6K, LYPLA2, LYRM2, LYSMD4, MACF1, MAFG, MAGT1, MAMSTR, MAN1A1, MAN2A2, MAP1B, MAP2,
MAP2K7, MAP3K1, MAP3K14, MAP3K21, MAP3K3, MAP3K9, MAP4, MAP4K3, MAP4K4, MAP7D2, MAPK1, MAPK1IP1L, MAPK8IP3, MAPKAP1, MAPKAPK2, MAPRE2, MARCHF9, MARCKSL1, MARF1, MAT2A, MATR3, MAX, MBNL1, MBOAT2, MBP,
MCL1, MCM2, MCRIP2, MDFIC, MDM2, MDM4, MDN1, MEAK7, MED21, MED22, MED28, MEF2D, MEGF9, METRN, METTL16, MEX3A, MEX3C, MFAP3, MFN2, MGA, MGAT1, MGAT4A, MID1, MIER3, MIMS2,
MKLN1, MKNK2, MLEC, MLST8, MLX, MLXIP, MMD, MMP16, MMRN2, MOB3A, MON1B, MON2, MPC1, MPHOSPH9, MRAS, MROH7-TTC4, MRPL42, MRPS2, MRPS25, MRRF, MSANTD4, MSL1, MSN, MSRB3, MTCH1,
MTCL2, MTF1, MTFR1, MTG1, MTMR3, MTMR4, MTMR9, MTX3, MUC5B, MVD, MXRA7, MYCBP2, MYCT1, MYLK, MYO18A, MYO1C, MYO5A, MYO9B, MYPN, MYRIP, NAA15, NAA50, NACC2, NADSYN1, NAGPA,
NALCN, NAMPT, NAT9, NAV1, NCALD, NCAPD2, NCAPH2, NCBP2, NCKIPSD, NCOA7, NCR3LG1, NCS1, NDFIP1, NDRG4, NDUFA1, NDUFA10, NDUFV1, NEB, NECTIN2, NEDD4, NEDD9, NEK6, NEMP1, NEO1, NET1,
NF1, NF2, NFAT5, NFE2L1, NFIC, NHSL3, NID1, NIPA1, NIPAL2, NKAPD1, NKTR, NLN, NOP16, NOVA1, NOVA2, NPC2, NPEPPS, NPLOC4, NPTX1, NQO1, NR2C2, NR2F6, NR3C1, NR6A1, NRARP,
NRAS, NRF1, NRIP1, NRP1, NSD2, NT5DC3, NT5E, NTHL1, NTN1, NUAK2, NUCKS1, NUDT14, NUDT3, NUMA1, NUMBL, NUP43, NUP50, NUP58, NUP62, NUP98, NXPH4, OARD1, OAS2, OAT, OGA,
ORC5, OSBPL2, OTUD6B, OVCA2, OXA1L, P2RY11, P3H1, P3H2, P3H3, P3H4, P4HB, PABIR1, PABIR2, PABPC3, PAFAH1B1, PAFAH2, PAG1, PAK1, PALS1, PANK1, PANK2, PANK3, PAPOLA, PAPSS2, PASK,
PCDH1, PCDH9, PCNX3, PCNX4, PCSK6, PDAP1, PDCD11, PDCD1LG2, PDCD7, PDE2A, PDE3A, PDE4D, PDGFB, PDHX, PDIA5, PDIK1L, PDK4, PDLIM7, PDPN, PDRG1, PDXK, PDXP, PDZD2, PEA15, PEAK1,
PEDS1-UBE2V1, PEF1, PEG10, PER2, PEX19, PEX26, PFKM, PFN2, PGAP4, PGK1, PGM2, PGP, PGRMC2, PHACTR2, PHAF1, PHF13, PHF2, PHF20, PHF6, PHLDA2, PHLPP2, PI4KB, PIAS2, PIEZO1, PIGQ,
PIGW, PIK3C2A, PIK3R2, PIK3R3, PINK1, PIP4K2B, PIP4K2C, PIP5K1C, PISD, PITHD1, PKD1, PKM, PKN2, PLA2G12A, PLAGL2, PLAT, PLAU, PLCB3, PLD6, PLEKHA1, PLEKHB2, PLEKHG1, PLIN4, PLK2, PLP2,
PLSCR4, PLXNA1, PLXND1, PMF1, PML, PMM2, PMP2, PMP22, PNN, PNPO, PODXL, POFUT1, POGZ, POLR1B, POLR1C, POLR1E, POLR3E, PPA2, PPARA, PPFIBP1, PPIF, PPM1F, PPM1H, PPP1R12B, PPP1R15B,
PPP2R5A, PPP2R5C, PPP4R1, PPP5C, PPP6R3, PRC1, PRDM1, PRDM16, PRDX5, PREB, PREX1, PRKAR1A, PRKCA, PRKCE, PRKX, PROSER1, PRPF8, PRPS2, PRPSAP2, PRR13, PRR14L, PRRG1, PRSS23, PSMD3, PTAR1,
PTBP1, PTCH1, PTPA, PTPN1, PTPN11, PTPN14, PTPRE, PTRH1, PTTG1IP, PTX3, PXN, PYCR1, PYGB, PYGL, QKI, QPRT, QSER1, QSOX1, RAB10, RAB11FIP4, RAB15, RAB1B, RAB2B, RAB35, RAB3B,
RAB3C, RACK1, RAD9A, RADX, RALA, RALGAPB, RANBP10, RANGAP1, RAP1B, RAP2B, RAP2C, RAPGEF2, RAPGEF5, RARS1, RASA1, RASD1, RASSF2, RBAK, RBM3, RBM33, RBM47, RBM8A, RBMX, RBPJ, RBPMS2,
RCAN2, RCC1L, RDH11, RELT, REPIN1, RER1, RETREG2, RETREG3, RFFL, RFLNB, RFT1, RGMA, RGP1, RGS3, RGS5, RHBDF1, RHBDF2, RHOA, RHOBTB3, RHOC, RHOD, RHOT2, RHOU, RIMKLB, RIMS3,
RIOK3, RMND5A, RNASEH2C, RNF146, RNF150, RNF152, RNF157, RNF166, RNF19A, RNF213, RNF220, RNF41, RNF8, RNFT2, ROBO1, ROMO1, RPA2, RPGR, RPL15, RPL23A, RPL28, RPL8, RPLP0, RPS10-NUDT3, RPS24,
RPS6KA2, RPS6KA3, RPTOR, RRAS2, RREB1, RRM1, RRM2B, RRP36, RSF1, RTF1, RTF2, RTL10, RTL8C, RUSC1, RXRA, RYBP, SACK1G, SAMD4B, SAMHD1, SASH1, SATB1, SBK1, SCAMP3, SCARA3, SCARB2,
SCD, SCD5, SCN1B, SCN2A, SCN9A, SCNN1A, SCRN1, SDC1, SDC2, SDC3, SDHA, SEC24C, SEC31A, SEC61A1, SEC62, SELENOI, SELENON, SELENOT, SEMA6A, SENP5, SEPHS1, SEPTIN11, SEPTIN7, SEPTIN9, SERBP1,
SERF2, SERPINA3, SERPING1, SERTAD2, SESN2, SESTD1, SET, SETD2, SETD5, SF1, SF3A1, SFT2D2, SFT2D3, SFXN5, SGPL1, SH2B3, SH3BP4, SH3D19, SH3TC2, SHANK3, SHC1, SHE, SHROOM4, SIAH1, SIDT2,
SIK3, SIKE1, SIN3A, SIPA1L3, SKI, SLBP, SLC10A7, SLC12A9, SLC16A6, SLC17A5, SLC17A7, SLC19A1, SLC19A2, SLC20A2, SLC22A17, SLC22A23, SLC23A2, SLC25A17, SLC25A22, SLC25A25, SLC25A29, SLC25A42, SLC27A4, SLC2A4, SLC30A7,
SLC35E2B, SLC35H1, SLC36A1, SLC38A1, SLC38A2, SLC38A7, SLC39A13, SLC39A14, SLC39A9, SLC44A2, SLC4A10, SLC4A7, SLC5A3, SLC66A2, SLC6A11, SLC6A15, SLC71A2, SLC7A1, SLC7A5, SLF2, SLFN5, SLIT1, SLK, SMAD3, SMAD7,
SMAD9, SMC1A, SMC3, SMG5, SMIM7, SMPD1, SMPD4, SNCG, SNPH, SNRNP200, SNRNP70, SNTB2, SNX27, SNX9, SOAT1, SOCS5, SOD2, SORBS1, SORL1, SORT1, SOX13, SOX9, SPATA7, SPECC1L, SPECC1L-ADORA2A,
SPG21, SPINDOC, SPIRE1, SPPL2B, SPRYD4, SPTLC1, SPTLC2, SRCAP, SREK1, SRP14, SRPK1, SRRM4, SRSF2, SRSF6, SS18L1, SSH2, SSR2, SSR3, ST6GAL1, STAM, STAMBPL1, STARD13, STARD7, STAT3, STEAP2,
STIM1, STK17A, STK35, STK4, STK40, STMN1, STOM, STOML2, STRADA, STX12, STX17, STX1A, STX6, STXBP4, SUCLG2, SUGP2, SULF2, SUMO3, SUN1, SURF4, SUV39H2, SWAP70, SYF2, SYNJ2, SYNM,
SYT4, SYT7, SZRD1, TAB1, TAL1, TANC2, TANGO2, TAOK1, TBC1D10B, TBC1D12, TBC1D13, TBC1D16, TBC1D24, TBC1D25, TBK1, TBL1XR1, TBL2, TCAF1, TCAP, TCERG1, TCF4, TCOF1, TET3, TEX261, TFAP2A,
TFDP2, TFRC, TGFBR1, TGFBR3, TGM2, TGOLN2, THBS1, THEM6, THRA, THRAP3, THRB, THSD4, THUMPD1, THUMPD3, TICAM2, TICRR, TIMCC, TIMM17A, TIMP2, TKT, TLCD3A, TLCD5, TM4SF18, TM9SF4, TMBIM1,
TMED10, TMED7-TICAM2, TMEM106B, TMEM121B, TMEM127, TMEM132B, TMEM135, TMEM170B, TMEM181, TMEM184B, TMEM192, TMEM201, TMEM238, TMEM245, TMEM268, TMEM43, TMEM63A, TMEM63C, TMEM67, TMEM87B, TMEM9B, TMF1, TMPPE, TMX2, TNFAIP1,
TNFAIP2, TNFRSF1B, TNFRSF21, TNPO2, TNRC6A, TNRC6B, TNRC6C, TNS1, TNS3, TOB2, TOLLIP, TOM1L2, TOMM6, TOR2A, TP53, TP53I11, TPM3, TPP1, TPPP3, TPRG1L, TRABD, TRAF2, TRAK1, TRAM2, TRAPPC10,
TRIB3, TRIM11, TRIM14, TRIM35, TRIM4, TRIM44, TRIM62, TRIM65, TRIOBP, TRMT2A, TRPM7, TSC2, TSEN15, TSPAN14, TSPAN17, TSPAN4, TSPYL1, TTC3, TTC4, TTF1, TTPAL, TTYH3, TUBA1A, TUBA1B, TUBA1C,
TUBG1, TUSC1, TXNIP, TXNRD1, TYRO3, U2AF2, UACA, UAP1, UBE2A, UBE2D3, UBE2E1, UBE2G1, UBE2G2, UBE2H, UBE2J2, UBE2L6, UBE2R2, UBE2V1, UBE2V2, UBE2W, UBL4A, UBR1, UBR4, UBXN1, UCHL1,
UGCG, UHMK1, UMPS, UNC119B, UNC13B, UNKL, UPF1, UQCRB, UQCRC1, URM1, USP13, USP22, USP24, USP36, USP37, USP9X, UVRAG, VAMP8, VCPIP1, VEZT, VKORC1L1, VLDLR, VMA21, VPS26A, VPS26C,
VPS39, VPS41, VTA1, VXN, WASF2, WBP2, WDFY2, WDFY3, WDR11, WDR17, WDR26, WDR6, WDTC1, WIZ, WSB2, WWC3, XIRP2, XPNPEP3, XPO7, XRCC2, XRCC6, YIPF3, YOD1, YWHAZ, Z83844.2,
ZBED10P, ZBTB39, ZBTB4, ZBTB47, ZBTB7A, ZBTB8A, ZC3H12C, ZC3H7B, ZCCHC14, ZCCHC24, ZCCHC3, ZDHHC21, ZDHHC7, ZDHHC9, ZFAND1, ZFAND3, ZFAND5, ZFP91, ZFTRAF1, ZFYVE26, ZHX3, ZKSCAN1, ZKSCAN8, ZMAT3, ZMIZ1,
ZMYM3, ZNF106, ZNF160, ZNF24, ZNF248, ZNF254, ZNF264, ZNF266, ZNF280C, ZNF292, ZNF318, ZNF362, ZNF430, ZNF436, ZNF496, ZNF507, ZNF512B, ZNF526, ZNF527, ZNF543, ZNF598, ZNF609, ZNF618, ZNF621, ZNF652,
ZNF672, ZNF704, ZNF710, ZNF717, ZNF724, ZNF740, ZNF805, ZRANB1, ZSWIM4, ZYG11B
